Organism: Mus musculus
Source: DoRothEA
Confidence scale: A (highest, curated) to E (lowest, predicted from motifs or co-expression)

Confidence A, negative mode of regulation (3):
Cyp17a1, Tert, Tgfb1

Confidence A, positive mode of regulation (31):
Foxp3, Gli2, Mmp9, Col3a1, Epo, Col6a1, Bglap, Myc, Smad7, Met, Bglap2, Ccnd2, Ahr, Pthlh, Vegfa, Ankrd1, Timp1, Edn1, Col6a3, Bambi, Serpine1, Por, Zfp36, Tnc, Itga11,
Col1a1, Jun, Fstl3, Apoc3, Cdkn1a, Bglap3

Transcription factor: Smad3 (SMAD family member 3)
